# GO0050955 thermoception

Organism: Mus musculus
Source: miEAA, miRWalk GO mature

microRNAs (1):
mmu-let-7b-5p
